positive regulation of heterochromatin formation
Macaca mulatta, Gene Ontology annotations

Any process that activates or increases the frequency, rate or extent of heterochromatin formation.

Identifier: GO:0031453
Synonyms: positive regulation of heterochromatin assembly; up regulation of heterochromatin formation; up-regulation of heterochromatin formation; upregulation of heterochromatin formation
Parent terms: is a regulation of heterochromatin formation; is a positive regulation of cellular component biogenesis; is a positive regulation of heterochromatin organization
Regulates: positively regulates heterochromatin formation
Aspect: biological process
Evidence codes: IEA electronic annotation

Genes annotated directly (1):
- TPR (translocated promoter region, nuclear basket protein): involved in, IEA
